Gene list: hsa-miR-384
Species: Homo sapiens
Database: Harmonizome dataset TargetScan Predicted Nonconserved microRNA Targets
Description: microRNA 384. microRNAs (miRNAs) are short (20-24 nt) non-coding RNAs that are involved in post-transcriptional regulation of gene expression in multicellular organisms by affecting both the stability and translation of mRNAs. miRNAs are transcribed by RNA polymerase II as part of capped and polyadenylated primary transcripts (pri-miRNAs) that can be either protein-coding or non-coding. The primary transcript is cleaved by the Drosha ribonuclease III enzyme to produce an approximately 70-nt stem-loop precursor miRNA (pre-miRNA), which is further cleaved by the cytoplasmic Dicer ribonuclease to generate the mature miRNA and antisense miRNA star (miRNA*) products. The mature miRNA is incorporated into a RNA-induced silencing complex (RISC), which recognizes target mRNAs through imperfect base pairing with the miRNA and most commonly results in translational inhibition or destabilization of the target mRNA. The RefSeq represents the predicted microRNA stem-loop. [provided by RefSeq, Sep 2009] (NCBI Entrez Gene Database, 494333)
Link: http://www.targetscan.org/cgi-bin/targetscan/vert_70/targetscan.cgi?mirg=hsa-miR-384
Set type: microRNA
Association: target gene-microRNA associations predicted using nonconserved miRNA seed sequences
Measurement: association by computational motif search

Genes (513):
CLIP1, TLR3, MTMR6, CCDC169-SOHLH2, FGFR1, CCPG1, TSR1, MCTP1, STRN3, LSMEM1, PYHIN1, KCNJ10, MED10, PTN, SOHLH2, SHMT1, NIF3L1, PRR16, FNDC3B, DIRC1, HMGCLL1, HPDL, MTPAP, MATN2, TPM3,
GALK2, PRKX, LRRC1, HOXB4, ADH1B, GRID1, KRTAP4-5, DNAJC10, UBE3D, CENPQ, MOSPD2, MAPK9, COQ2, PIWIL4, GSTCD, METTL2B, NSL1, METTL2A, HERPUD1, PDE5A, FYB1, ZNF236, CFAP57, ADH1C, SIKE1,
POU2F3, GFRA4, CSNK1A1L, STAT4, CISD2, ASXL2, TGDS, PLEKHG7, AMN1, PCNX1, CLTC, GPR158, BAG5, PABIR3, CCDC14, LILRB2, NEK4, PGPEP1, SLC25A31, GCNT2, CXCL11, EPB41L4B, DDX21, KLHL9, ZNF674,
MYO6, ITGA5, ZNF19, SETD3, FRMD7, ZKSCAN8, LAIR1, SRSF7, GLT1D1, ALDOB, GBP1, MS4A8, AMER2, OPRM1, UBR3, CYP24A1, NIPAL1, PPM1M, IRF9, ATE1, SLC8A1, DICER1, SERPINB7, GABPA, KRT73,
GREM2, ANKRD20A4P, ANKRD20A1, ANKRD20A3P, WNT8B, ANKRD20A2P, ACACB, TRIM44, TMEM154, FAM234B, GULP1, TET2, RORB, MACO1, WDR44, SMIM7, MACIR, SERF2, CSE1L, LYVE1, SLC16A9, MMP28, FMR1, PDPN, FANCM,
RBM19, STX2, CRLS1, KIAA2013, TNFAIP8, COL10A1, NSD3, B3GNT7, CENPF, PIGM, NCBP3, NPL, ICE1, C14orf180, MARCHF5, CHODL, JCAD, ZNF587B, ABITRAM, KNDC1, CFAP92, PLCB4, ZIK1, ZNF512, SHISA3,
GBA1, KIF20B, CEP135, CDIN1, LIX1, CCDC85A, TSEN15, ZNF483, PRH2, C2CD4A, LRP2, DLAT, DCPH1, YWHAB, FCAMR, KLK3, GOLM2, LPAR1, KIAA0513, CCDC77, SFRP4, TSLIG3A, JHY, PRKAR2B, MRPL10,
TMEM253, FAM149A, SAA2, ZFP91, ZNF559, EMCN, PLRG1, NCBP1, ELL3, MTHFD2, ATP10B, RHOBTB3, TMF1, FGF7, SHANK2, RBM18, ABCA5, PUS3, ADGRF5, PCDH11Y, DTHD1, KCTD16, FAM133B, PIGN, AKAP8,
C3orf70, ZDHHC11, RTCA, ZNF302, IL36RN, TCAIM, PLSCR3, WDR4, RPL23A, KBTBD7, RNF8, PMM2, CERT1, RHPN2, ZNF615, ZNF879, FRA10AC1, ARL13B, LINC03042, CCNDBP1, BPNT2, STK3, RIC3, ZNF792, DNAJC25,
IER5, THBS1, TXNIP, TMEM245, SRP72, GALNT15, C4orf46, VEZT, ST13, ATP13A3, MAU2, SYT4, GGT7, RNF144B, HYAL4, VPS37A, CD28, IL17RE, SRD5A1, ZFP42, NXPE1, C1orf74, RO60, DLD, PLP1,
CCDC117, RASSF3, CCNE2, OR6A2, AFDN, ZFHX3, ASF1B, KLK2, EEFSEC, KLHL14, CRISP3, TRAM1, ZNF234, SLC16A10, WNK1, MDM2, GPRIN3, TMPRSS3, PAG1, NRK, SACS, RBBP5, SLC7A6OS, TRIP11, MPP7,
CDHR1, LIMCH1, PAQR8, DEF6, GLRX3, MCTS1, SLC6A15, OR13A1, GNA13, PPP4R4, GEMIN7, UBE2W, CCRL2, DCTN4, SLC12A2, EFCC1, GPC5, PPIP5K1, C18orf63, NOLC1, LOC100132146, C16orf54, APEX1, SLC12A6, COX20,
RAMAC, AASDHPPT, ZNF501, DIPK1B, SNX25, LRRK2, WDR7, EIF2A, CDS1, SIAH3, LOC100130451, ADPGK, ALG9, NAPB, RLBP1, MISP, CEACAM1, ERMN, PERP, BCDIN3D, SLAIN1, APOBEC4, NR4A1, FER1L5, EPB42,
RAB39B, SEC61A2, FMNL3, DCAF17, ZNF431, PPM1B, ATG10, FBXL2, OR5M3, CLMP, CX3CL1, SCN3B, ABCG8, TMCC2, TTC39B, PPP1R3D, SPOPL, PADI1, MINPP1, HECTD4, ZNF26, PSIP1, NUS1, COL6A5, TMEM220,
CCDC34, GOLGA6L10, SIGLEC5, PAX3, LINC02915, EPM2A, RAB5A, TMEM183A, LMOD3, ZNF532, SLC47A1, VSIG1, ARHGAP6, SLC18A2, REV1, ENPP4, KRTAP1-1, ZNF780A, MBTPS2, MEOX1, AAGAB, GUCA1A, CXCL14, MBL2, OAS2,
UCP3, TUB, NOC3L, BCL10, TFAM, PLPBP, PLEKHH1, POU4F1, MYCL, C8orf33, RAB37, ATG4B, KICS2, EIF5AL1, RNF112, TRMT5, AASS, POM121, IL31RA, SKA2, POM121C, TRH, ZNF561-AS1, TMC5, MOAP1,
SFT2D3, HAVCR2, DNAJC14, KBTBD4, SLC23A1, R3HDM1, SYT12, BCCIP, TRMT6, OAS3, MKLN1, ARHGEF33, SERPINA1, ZNF280C, PHF14, NID1, CCDC71L, ASCC3, GMNC, RHBG, ACKR4, SPATA31D3, DR1, DERL1, PORCN,
CLIC2, ABHD6, RAP1A, SPTBN1, CYBRD1, ZHX2, UBE2N, ZNF397, ZNF718, TPD52L3, TIMCC, MBNL2, HRH2, CEP170, NFKBIB, E2F7, NDST3, RAB28, ICA1L, SHISA9, RARRES1, DGKB, ZNF214, ARHGEF6, FSTL5,
LAP3, ZKSCAN5, STX11, INKA2, CC2D1B, SNED1, VGLL2, UBXN2B, XG, MAMLD1, WDR45, AARSD1, ARNT2, ODF2L, RAB40B, GJC1, NCAM1, ZFP30, PML, DIO2, LAMC1, SIK1, SLC6A6, CHRNA3, IFIT1,
HNF4A, MLLT1, SLC35E1, ZNF594, DKK2, PGM2L1, G6PC2, ZFP1, KCNMB3, BMP8B, ZNF229, INTU, EVI2A, GNGT2, PATE4, PDK1, SLC7A6, AFAP1L1, TRPV1, ZNF624, PSMA4, TTC7A, SDHD, UBE2E3, TMEM51,
EYA2, PGGT1B, MTHFD2L, BRD1, SLC22A7, CCNYL1, ITGA4, NT5C3B, GFOD1, AGFG1, SLC44A5, SLC2A5, ARL4D
